Organism: Homo sapiens
Source: Harmonizome dataset NURSA Protein Complexes
Set type: protein complex
Association: protein-protein complex associations by identification of protein in complex recovered using IP-MS
Measurement: protein complex by immuno-precipitation followed by mass spectrometry

Genes (158):
CIC, EIF4G1, ANXA2, PLOD1, CAPZB, HDAC1, DCD, MTCL1, CNOT12, PCBP3, EPRS1, CLASP1, EIF3F, NDRG1, NHS, TTK, RPS7, DNAH5, IARS1, SFPQ, TUBA1C, HSPH1, VIM, HSP90AA1, PLOD3,
C3, TCP1, SHMT1, DIAPH1, EIF3B, FBXO45, FNBP4, H2BC10, ATXN1L, ZNF609, DIDO1, DIAPH3, HSPA8, CCAR2, TUBB4B, CNOT1, RAVER1, MTCL3, TUBA3E, PFKP, RACGAP1, EIF3E, MCM2, MSH6, HNRNPU,
MTCL2, U2AF1, TUBB6, XRCC6, KIF14, PCBP1, EIF3H, NUCLEOLIN, HSPA6, HNRNPF, ATXN1, HUWE1, CYFIP1, PLA2G4A, LIMS2, DDX17, SCAF4, U2AF2, DDX39A, EIF3A, CLASP2, RAG1, PTBP1, HSPA9, GTF2I,
EIF2AK4, PRPF6, SF3B1, SYMPK, LMNA, NUMA1, PCNT, LGTN, RFC3, ARL13A, AHNAK, GEMIN5, OGFR, RIF1, PUF60, ELOC, CLINT1, ZBTB11, TUBB, VASP, RPL10, TUBB2A, MAP4, ARAP3, C4B,
HSPA5, EIF3M, EEF1A2, NACAD, FSCN2, SQSTM1, PCNP, RBM6, EIF4A3, HSPB1, TBC1D15, ACTG2, EIF4A2, TOP2A, PABPC4, SCAF8, COPZ1, CDC123, PCBP2, IQGAP1, TRIM28, MAD1L1, G3BP2, TUBB7P, EIF3C,
EEF1A1, RAB5C, RPLP0, FHL3, HSPA1L, MARS1, EIF3I, PLOD2, DDX5, ENAH, MATR3, ACTG1, DHX15, EIF3D, H2AC7, HSPA2, CNOT11, RPS4Y1, MYO6, HSPA1B, BAIAP2L2, RPS3A, EIF4A1, MYH9, PC,
NPM1, KARS1, UBAP2L, CCZ1, HSP90AB1, SNRPA, CCT2, CPSF6

Set: BL2617 (EIF2AK4)
